Disease: uveitis
Species: Danio rerio
Database: Alliance of Genome Resources disease annotations
Description: An uveal disease is characterized by inflammation of any of the layers of the uvea of the eye, which includes the iris, ciliary body, and choroid.
Identifier: DOID:13141
Synonyms: uveitides
Parent terms: is a uveal disease
Child terms with annotated genes: autoimmune uveitis (3); Blau syndrome (1); panuveitis (121); Vogt-Koyanagi-Harada disease (15); intermediate uveitis (5)
Evidence codes: IEA electronic annotation

Associated genes (83):
- ace (angiotensin I converting enzyme (peptidyl-dipeptidase A) 1): marker via orthology, IEA based on ACE (Hsa)
- anxa1a (annexin A1a): implicated via orthology, IEA based on Anxa1 (Rno)
- anxa1b (annexin A1b): implicated via orthology, IEA based on Anxa1 (Rno)
- anxa1c (annexin A1c): implicated via orthology, IEA based on Anxa1 (Rno)
- anxa1d (annexin A1d): implicated via orthology, IEA based on Anxa1 (Rno)
- aoc2 (amine oxidase copper containing 2): implicated via orthology, IEA based on Aoc3 (Rno)
- apcs (amyloid P component, serum): marker via orthology, IEA based on CRP (Hsa); IEA based on CRP (Hsa), Crp (Rno)
- aqp1a.1 (aquaporin 1 (Colton blood group) a, tandem duplicate 1): marker via orthology, IEA based on Aqp1 (Rno)
- aqp1a.2 (aquaporin 1 (Colton blood group) a, tandem duplicate 2): marker via orthology, IEA based on Aqp1 (Rno)
- ass1 (argininosuccinate synthase 1): marker via orthology, IEA based on Ass1 (Rno)
- ccl35.1 (chemokine (C-C motif) ligand 35, duplicate 1): marker via orthology, IEA based on Ccl5 (Rno)
- ccl35.2 (chemokine (C-C motif) ligand 35, duplicate 2): marker via orthology, IEA based on Ccl2 (Rno), Ccl5 (Rno)
- ccl38.1 (chemokine (C-C motif) ligand 38, duplicate 1): marker via orthology, IEA based on CCL2 (Hsa), Ccl2 (Rno)
- ccl38.6 (chemokine (C-C motif) ligand 38, duplicate 6): marker via orthology, IEA based on CCL2 (Hsa), Ccl2 (Rno)
- ccr11.1 (chemokine (C-C motif) receptor 11.1): marker via orthology, IEA based on Ccr5 (Rno)
- crp3 (C-reactive protein 3): marker via orthology, IEA based on CRP (Hsa); IEA based on CRP (Hsa), Crp (Rno)
- crp4 (C-reactive protein 4): marker via orthology, IEA based on CRP (Hsa), Crp (Rno); IEA based on CRP (Hsa)
- crp5 (c-reactive protein, pentraxin-related 5): marker via orthology, IEA based on CRP (Hsa)
- crp6 (C-reactive protein 6): marker via orthology, IEA based on CRP (Hsa); IEA based on CRP (Hsa), Crp (Rno)
- crp7 (C-reactive protein 7): marker via orthology, IEA based on CRP (Hsa); IEA based on CRP (Hsa), Crp (Rno)
- fas (Fas cell surface death receptor): marker via orthology, IEA based on FAS (Hsa)
- gc (GC vitamin D binding protein): implicated via orthology, IEA based on GC (Hsa)
- hsp70.1 (heat shock cognate 70-kd protein, tandem duplicate 1): implicated via orthology, IEA based on HSPA1L (Hsa)
- hsp70.3 (heat shock cognate 70-kd protein, tandem duplicate 3): implicated via orthology, IEA based on HSPA1L (Hsa)
- hsp70l (heat shock cognate 70-kd protein, like): implicated via orthology, IEA based on HSPA1L (Hsa)
- hspa1b (heat shock protein family A (Hsp70) member 1B): implicated via orthology, IEA based on HSPA1L (Hsa)
- icam3 (intercellular adhesion molecule 3): implicated via orthology, IEA based on Icam1 (Rno) | marker via orthology, IEA based on ICAM1 (Hsa)
- ifng1 (interferon gamma 1): marker via orthology, IEA based on IFNG (Hsa)
- ifng1r (interferon gamma related): marker via orthology, IEA based on IFNG (Hsa)
- ifngr1l (interferon gamma receptor 1-like): marker via orthology, IEA based on IFNGR1 (Hsa)
- il10 (interleukin 10): marker via orthology, IEA based on IL10 (Hsa)
- il13 (interleukin 13): implicated via orthology, IEA based on IL13 (Hsa)
- il17a/f1 (interleukin 17a/f1): marker via orthology, IEA based on IL17A (Hsa) | implicated via orthology, IEA based on Il17a (Rno)
- il17a/f2 (interleukin 17a/f2): implicated via orthology, IEA based on Il17a (Rno)
- il17a/f3 (interleukin 17a/f3): marker via orthology, IEA based on IL17A (Hsa) | implicated via orthology, IEA based on Il17a (Rno)
- il1b (interleukin 1, beta): marker via orthology, IEA based on Il1b (Rno) | implicated via orthology, IEA based on IL1B (Hsa)
- il1fma (interleukin-1 family member A): marker via orthology, IEA based on IL1RN (Hsa)
- il23r (interleukin 23 receptor): implicated via orthology, IEA based on IL23R (Hsa)
- il6 (interleukin 6 (interferon, beta 2)): marker via orthology, IEA based on IL6 (Hsa), Il6 (Rno) | implicated via orthology, IEA based on IL6 (Hsa)
- il6r (interleukin 6 receptor): marker via orthology, IEA based on IL6R (Hsa)
- lcn15 (lipocalin 15): marker via orthology, IEA based on Lcn2 (Rno)
- mhc1uba (major histocompatibility complex class I UBA): implicated via orthology, IEA based on HLA-B (Hsa); IEA based on HLA-A (Hsa)
- mhc1uma (major histocompatibility complex class I UMA): implicated via orthology, IEA based on HLA-A (Hsa); IEA based on HLA-B (Hsa)
- mhc1zba (major histocompatibility complex class I ZBA): implicated via orthology, IEA based on HLA-B (Hsa); IEA based on HLA-A (Hsa)
- mhc1zca (major histocompatibility complex class I ZCA): implicated via orthology, IEA based on HLA-B (Hsa); IEA based on HLA-A (Hsa)
- mhc1zda (major histocompatibility complex class I ZDA): implicated via orthology, IEA based on HLA-B (Hsa); IEA based on HLA-A (Hsa)
- mhc1zea (major histocompatibility complex class I ZEA): implicated via orthology, IEA based on HLA-B (Hsa); IEA based on HLA-A (Hsa)
- mhc1zfa (major histocompatibility complex class I ZFA): implicated via orthology, IEA based on HLA-B (Hsa); IEA based on HLA-A (Hsa)
- mhc1zja (major histocompatibility complex class I ZJA): implicated via orthology, IEA based on HLA-B (Hsa); IEA based on HLA-A (Hsa)
- mhc2d8.45b1 (major histocompatibility complex class II d8.45b1): implicated via orthology, IEA based on HLA-DRB1 (Hsa); IEA based on HLA-DQB1 (Hsa), HLA-DRB1 (Hsa), RT1-Bb (Rno)
- mhc2daa (major histocompatibility complex class II DAA gene): implicated via orthology, IEA based on HLA-DQA1 (Hsa), RT1-Ba (Rno)
- mhc2dab (major histocompatibility complex class II DAB gene): implicated via orthology, IEA based on HLA-DRB1 (Hsa); IEA based on HLA-DQB1 (Hsa), HLA-DRB1 (Hsa), RT1-Bb (Rno)
- mhc2dbb (major histocompatibility complex class II DBB gene): implicated via orthology, IEA based on HLA-DRB1 (Hsa); IEA based on HLA-DQB1 (Hsa), HLA-DRB1 (Hsa), RT1-Bb (Rno)
- mhc2dcb (major histocompatibility complex class II DCB gene): implicated via orthology, IEA based on HLA-DRB1 (Hsa); IEA based on HLA-DQB1 (Hsa), HLA-DRB1 (Hsa), RT1-Bb (Rno)
- mhc2dga (major histocompatibility complex class II DGA gene): implicated via orthology, IEA based on HLA-DQA1 (Hsa), RT1-Ba (Rno)
- mhc2dgb (major histocompatibility complex class II DGB gene): implicated via orthology, IEA based on HLA-DRB1 (Hsa); IEA based on HLA-DQB1 (Hsa), HLA-DRB1 (Hsa), RT1-Bb (Rno)
- nr3c1 (nuclear receptor subfamily 3, group C, member 1 (glucocorticoid receptor)): marker via orthology, IEA based on Nr3c1 (Rno)
- ptgdsa (prostaglandin D2 synthase a): marker via orthology, IEA based on Lcn2 (Rno)
- ptgdsb.2 (prostaglandin D2 synthase b, tandem duplicate 2): marker via orthology, IEA based on Lcn2 (Rno)
- rela (RELA proto-oncogene, NF-kB subunit a): marker via orthology, IEA based on Rela (Rno)
- serpina7 (serpin peptidase inhibitor, clade A (alpha-1 antiproteinase, antitrypsin), member 7): marker via orthology, IEA based on Serpina3n (Rno)
- serpinf1 (serpin peptidase inhibitor, clade F (alpha-2 antiplasmin, pigment epithelium derived factor), member 1): marker via orthology, IEA based on SERPINF1 (Hsa)
- si:busm1-194e12.8 (si:busm1-194e12.8): implicated via orthology, IEA based on HLA-DQA1 (Hsa), RT1-Ba (Rno)
- si:ch211-161n3.3 (si:ch211-161n3.3): marker via orthology, IEA based on Cd163 (Rno)
- si:ch211-186e20.7 (si:ch211-186e20.7): marker via orthology, IEA based on Serpina3n (Rno)
- si:ch73-208g10.1 (si:ch73-208g10.1): implicated via orthology, IEA based on Icam1 (Rno)
- si:dkey-21h14.9 (si:dkey-21h14.9): marker via orthology, IEA based on Cd163 (Rno)
- sncb (synuclein, beta): implicated via orthology, IEA based on Sncb (Rno)
- tbx21 (T-box transcription factor 21): marker via orthology, IEA based on Tbx21 (Rno)
- tgfb1a (transforming growth factor, beta 1a): implicated via orthology, IEA based on TGFB1 (Hsa)
- tgfb1b (transforming growth factor, beta 1b): implicated via orthology, IEA based on TGFB1 (Hsa)
- tjp1a (tight junction protein 1a): marker via orthology, IEA based on Tjp1 (Rno)
- tjp1b (tight junction protein 1b): marker via orthology, IEA based on Tjp1 (Rno)
- tlr4ba (toll-like receptor 4b, duplicate a): marker via orthology, IEA based on Tlr4 (Rno)
- tnfa (tumor necrosis factor a (TNF superfamily, member 2)): marker via orthology, IEA based on TNF (Hsa), Tnf (Rno); IEA based on TNF (Hsa) | implicated via orthology, IEA based on TNF (Hsa)
- tnfb (tumor necrosis factor b (TNF superfamily, member 2)): marker via orthology, IEA based on TNF (Hsa)
- tnfrsf1a (tumor necrosis factor receptor superfamily, member 1a): implicated via orthology, IEA based on TNFRSF1A (Hsa), Tnfrsf1a (Rno) | marker via orthology, IEA based on TNFRSF1A (Hsa)
- vipb (vasoactive intestinal peptide b): implicated via orthology, IEA based on Vip (Rno)
- zgc:113828 (zgc:113828): marker via orthology, IEA based on Serpina3n (Rno)
- zgc:123107 (zgc:123107): implicated via orthology, IEA based on HLA-DQA1 (Hsa), RT1-Ba (Rno)
- zgc:153704 (zgc:153704): marker via orthology, IEA based on Lcn2 (Rno)
- zgc:174259 (zgc:174259): marker via orthology, IEA based on Serpina3n (Rno)
- zgc:174260 (zgc:174260): marker via orthology, IEA based on Serpina3n (Rno)

Further genes annotated to more specific terms (79):
abcb4 adipoqa adipoqb akr1b1.1 akr1b1.2 bfb c3a.1 c3a.2 c3a.3 c3a.4 c3a.6 c3b.1 c3b.2 cat ccr2 cd28 cd40lg cd59a cfb cfbl cfh cfhl1 cfhl2 col2a1a col2a1b
cpb2 cxcl8a cxcl8b.1 cxcl8b.3 cyp1a dhcr7 edn1 f5 hbl1 hbl2 hbl4 hmox1a hmox1b ikbkg il21r.1 il21r.2 il4 irf8 itga2.2 itga2.3 itgam.2 itgb2 ly97.2 ly97.3 mbl2
mmp2 mmp9 nod2 nos2a nos2b pon1 proza prozb ptpn22 serpine1 si:dkey-78a14.4 si:dkey-78a14.5 si:rp71-1f1.5 slc11a2 sod1 stat3 stat4 thbd tlr2 tlr3 vdra vdrb vegfaa vegfab vim
viml vwf zgc:101040 zgc:103601
